Organism: Homo sapiens
Source: Gene Ontology annotations
Aspect: cellular component
Evidence codes: IC inferred by curator; IDA direct assay

Genes annotated directly (2):
- PSAP (prosaposin): is active in, IC PMID:1606169; IDA PMID:16905746; IC PMID:27498570; IC PMID:29323104; 1 more
- GM2A (ganglioside GM2 activator): is active in, IC PMID:11707436; IC PMID:27498570

GO term: endolysosomal intralumenal vesicle membrane
The lipid bilayer surrounding an intraluminal vesicle within an endolysosome.
Identifier: GO:0160317
Synonyms: endolysosome ILV membrane; endolysosome internal vesicle membrane
Parent terms: is a endosomal intralumenal vesicle membrane; part of endolysosomal intralumenal vesicle
